# negative regulation of smooth muscle cell apoptotic process

Organism: Mus musculus
Source: Gene Ontology annotations
Aspect: biological process
Evidence codes: IBA biological aspect of ancestor; IEA electronic annotation; IMP mutant phenotype; ISO sequence orthology; ISS sequence or structural similarity

Any process that stops, prevents, or reduces the frequency, rate, or extent of smooth muscle cell apoptotic process.

Genes annotated directly (10):
- Agtr1a (angiotensin II receptor, type 1a): acts upstream of or within, IMP PMID:19508861
- Apoh (apolipoprotein H): involved in, IEA; ISO
- Dipk2a (divergent protein kinase domain 2A): acts upstream of or within, IMP (occurs in heart) PMID:24269490 | involved in, IBA; IEA
- Edn1 (endothelin 1): involved in, ISO; IEA
- Esr1 (estrogen receptor 1 (alpha)): involved in, ISS; ISO
- Igf1 (insulin-like growth factor 1): involved in, ISS; ISO; IEA
- Lypd3 (Ly6/Plaur domain containing 3): involved in, IEA; ISO
- Map2k5 (mitogen-activated protein kinase kinase 5): involved in, ISS; ISO; IEA
- Mapk7 (mitogen-activated protein kinase 7): involved in, ISS; ISO
- Stub1 (STIP1 homology and U-Box containing protein 1): involved in, ISS; ISO; IEA

Genes annotated directly: involved in, ISO (5):
Arrb2, Gria4, Gsk3b, Lrp6, Rbpj

Further genes annotated to more specific terms (3):
Cftr, Dnmt1, Slc7a5

Identifier: GO:0034392
Synonyms: down regulation of smooth muscle cell apoptosis; down-regulation of smooth muscle cell apoptosis; downregulation of smooth muscle cell apoptosis; negative regulation of SMC apoptosis
Parent terms: is a negative regulation of muscle cell apoptotic process; is a regulation of smooth muscle cell apoptotic process
Regulates: negatively regulates smooth muscle cell apoptotic process
Child terms with annotated genes: negative regulation of vascular associated smooth muscle cell apoptotic process (4)
